# lung small cell carcinoma

Organism: Danio rerio
Source: Alliance of Genome Resources disease annotations
Evidence codes: IEA electronic annotation

A lung carcinoma that has material basis in primitive-appearing cells that are smaller than normal cells and is located in the lung.

Associated genes (63):
- acvr1ba (activin A receptor type 1Ba): implicated via orthology, IEA based on ACVR1B (Hsa)
- acvr1bb (activin A receptor type 1Bb): implicated via orthology, IEA based on ACVR1B (Hsa)
- apoa1a (apolipoprotein A1a): marker via orthology, IEA based on APOA1 (Hsa)
- apoa1b (apolipoprotein A1b): marker via orthology, IEA based on APOA1 (Hsa)
- atm (ATM serine/threonine kinase): implicated via orthology, IEA based on ATM (Hsa)
- atrx (ATRX chromatin remodeler): implicated via orthology, IEA based on ATRX (Hsa)
- axin2 (axin 2 (conductin, axil)): implicated via orthology, IEA based on AXIN2 (Hsa)
- bcl2a (BCL2 apoptosis regulator a): implicated via orthology, IEA based on BCL2 (Hsa)
- bcl2b (BCL2 apoptosis regulator b): implicated via orthology, IEA based on BCL2 (Hsa)
- ccnd1 (cyclin D1): implicated via orthology, IEA based on CCND1 (Hsa)
- cdkn1ba (cyclin dependent kinase inhibitor 1Ba): marker via orthology, IEA based on CDKN1B (Hsa)
- cdkn1bb (cyclin dependent kinase inhibitor 1Bb): marker via orthology, IEA based on CDKN1B (Hsa)
- chrna3 (cholinergic receptor, nicotinic, alpha 3): implicated via orthology, IEA based on CHRNA3 (Hsa) | marker via orthology, IEA based on CHRNA3 (Hsa)
- chrna5 (cholinergic receptor, nicotinic, alpha 5): marker via orthology, IEA based on CHRNA5 (Hsa)
- chrna9a (cholinergic receptor, nicotinic, alpha 9a): implicated via orthology, IEA based on CHRNA9 (Hsa)
- chrnb4 (cholinergic receptor nicotinic beta 4 subunit): marker via orthology, IEA based on CHRNB4 (Hsa)
- chrnb5a (cholinergic receptor, nicotinic, beta 5a): marker via orthology, IEA based on CHRNB4 (Hsa)
- csf1ra (colony stimulating factor 1 receptor, a): marker via orthology, IEA based on CSF1R (Hsa)
- csf1rb (colony stimulating factor 1 receptor, b): marker via orthology, IEA based on CSF1R (Hsa)
- cyp24a1 (cytochrome P450 family 24 subfamily A member 1): implicated via orthology, IEA based on CYP24A1 (Hsa)
- dnmt3ba (DNA methyltransferase 3 beta, duplicate a): implicated via orthology, IEA based on DNMT3B (Hsa)
- dnmt3bb.1 (DNA methyltransferase 3 beta, tandem duplicate b.1): implicated via orthology, IEA based on DNMT3B (Hsa)
- dnmt3bb.2 (DNA methyltransferase 3 beta, tandem duplicate b.2): implicated via orthology, IEA based on DNMT3B (Hsa)
- dnmt3bb.3 (DNA methyltransferase beta, tandem duplicate b.3): implicated via orthology, IEA based on DNMT3B (Hsa)
- e2f1 (E2F transcription factor 1): marker via orthology, IEA based on E2F1 (Hsa) | implicated via orthology, IEA based on E2F1 (Hsa)
- eef2a.1 (eukaryotic translation elongation factor 2a, tandem duplicate 1): marker via orthology, IEA based on EEF2 (Hsa)
- eef2a.2 (eukaryotic translation elongation factor 2a, tandem duplicate 2): marker via orthology, IEA based on EEF2 (Hsa)
- eef2b (eukaryotic translation elongation factor 2b): marker via orthology, IEA based on EEF2 (Hsa)
- eef2l2 (eukaryotic translation elongation factor 2, like 2): marker via orthology, IEA based on EEF2 (Hsa)
- fat1a (FAT atypical cadherin 1a): implicated via orthology, IEA based on FAT1 (Hsa)
- fat1b (FAT atypical cadherin 1b): implicated via orthology, IEA based on FAT1 (Hsa)
- foxa1 (forkhead box A1): marker via orthology, IEA based on FOXA1 (Hsa)
- grp (gastrin-releasing peptide): marker via orthology, IEA based on GRP (Hsa)
- hbba2 (hemoglobin, beta adult 2): implicated via orthology, IEA based on HBB (Hsa)
- hsp70.1 (heat shock cognate 70-kd protein, tandem duplicate 1): implicated via orthology, IEA based on HSPA1B (Hsa)
- hsp70.3 (heat shock cognate 70-kd protein, tandem duplicate 3): implicated via orthology, IEA based on HSPA1B (Hsa)
- hsp70l (heat shock cognate 70-kd protein, like): implicated via orthology, IEA based on HSPA1B (Hsa)
- hspa1b (heat shock protein family A (Hsp70) member 1B): implicated via orthology, IEA based on HSPA1B (Hsa)
- itgb1a (integrin subunit beta 1a): marker via orthology, IEA based on ITGB1 (Hsa)
- itgb1b (integrin subunit beta 1b): marker via orthology, IEA based on ITGB1 (Hsa)
- kdm6a (lysine demethylase 6A): implicated via orthology, IEA based on KDM6A (Hsa)
- kdm6al (lysine (K)-specific demethylase 6A, like): implicated via orthology, IEA based on KDM6A (Hsa)
- kmt2d (lysine methyltransferase 2D): implicated via orthology, IEA based on KMT2D (Hsa)
- lama3 (laminin subunit alpha 3): implicated via orthology, IEA based on LAMA3 (Hsa)
- lamb3 (laminin subunit beta 3): implicated via orthology, IEA based on LAMB3 (Hsa)
- lamc2 (laminin subunit gamma 2): implicated via orthology, IEA based on LAMC2 (Hsa)
- max (myc associated factor X): implicated via orthology, IEA based on MAX (Hsa)
- mthfr (methylenetetrahydrofolate reductase (NAD(P)H)): implicated via orthology, IEA based on MTHFR (Hsa)
- mtor (mechanistic target of rapamycin kinase): implicated via orthology, IEA based on MTOR (Hsa)
- pbrm1 (polybromo 1): implicated via orthology, IEA based on PBRM1 (Hsa)
- pbrm1l (polybromo 1, like): implicated via orthology, IEA based on PBRM1 (Hsa)
- pik3r1 (phosphoinositide-3-kinase, regulatory subunit 1 (alpha)): implicated via orthology, IEA based on PIK3R1 (Hsa)
- ptk2aa (protein tyrosine kinase 2aa): implicated via orthology, IEA based on PTK2 (Hsa) | marker via orthology, IEA based on PTK2 (Hsa)
- ptk2ab (protein tyrosine kinase 2ab): implicated via orthology, IEA based on PTK2 (Hsa) | marker via orthology, IEA based on PTK2 (Hsa)
- rad52 (RAD52 homolog, DNA repair protein): implicated via orthology, IEA based on RAD52 (Hsa)
- raraa (retinoic acid receptor, alpha a): implicated via orthology, IEA based on RARB (Hsa)
- rarab (retinoic acid receptor, alpha b): implicated via orthology, IEA based on RARB (Hsa)
- rictora (RPTOR independent companion of MTOR, complex 2 a): marker via orthology, IEA based on RICTOR (Hsa)
- rictorb (RPTOR independent companion of MTOR, complex 2b): marker via orthology, IEA based on RICTOR (Hsa)
- skp2 (S-phase kinase-associated protein 2, E3 ubiquitin protein ligase): marker via orthology, IEA based on SKP2 (Hsa)
- tp73 (tumor protein p73): implicated via orthology, IEA based on TP73 (Hsa)
- trpa1a (transient receptor potential cation channel, subfamily A, member 1a): marker via orthology, IEA based on TRPA1 (Hsa)
- trpa1b (transient receptor potential cation channel, subfamily A, member 1b): marker via orthology, IEA based on TRPA1 (Hsa)

Identifier: DOID:5409
Synonyms: oat cell carcinoma of lung; oat cell lung cancer; small cell cancer of the lung; small cell carcinoma of lung; small cell lung cancer; small cell neuroendocrine carcinoma
Parent terms: is a small cell carcinoma; is a neuroendocrine carcinoma; is a bronchus carcinoma; is a lung carcinoma
